# protein-lysine N-methyltransferase activity

Organism: Schizosaccharomyces pombe
Source: Gene Ontology annotations
Aspect: molecular function
Evidence codes: EXP inferred from experiment; IBA biological aspect of ancestor; IDA direct assay; IEA electronic annotation; IMP mutant phenotype; ISO sequence orthology

Catalysis of the transfer of a methyl group from S-adenosyl-L-methionine to the epsilon-amino group of a lysine residue in a protein substrate.

Genes annotated directly (14):
- set10 (ribosomal lysine methyltransferase Set10): enables, IMP PMID:18292091; IEA; IBA
- efm2 (methyltransferase Rrg1): enables, ISO
- efm4 (methyltransferase Efm4): enables, ISO (has input tef102); ISO (has input tef103); ISO (has input tef101); IBA; 1 more
- set11 (ribosomal protein lysine methyltransferase Set11): enables, IDA (has input rpl1201) PMID:18195021; IDA (has input rpl1202) PMID:18195021; IBA; IEA
- rib2 (bifunctional CMP deaminase family methyltransferase/riboflavin-specific deaminase): enables, IEA
- efm3 (methyltransferase): enables, IBA
- clr4 (histone lysine H3-K9 methyltransferase (Suv39) Clr4): enables, IDA (has input mlo3) PMID:21436456; EXP PMID:28143796; IEA
- set5 (histone lysine methyltransferase Set5): enables, IMP PMID:18292091; IBA
- efm6 (methyltransferase): enables, ISO (has input tef102) PMID:26115316; ISO (has input tef103) PMID:26115316; ISO (has input tef101) PMID:26115316
- set13 (ribosome L32 lysine methyltransferase Set13): enables, IDA (has input rpl42) PMID:20444689; IEA; IBA
- nnt1 (nicotinamide N-methyltransferase Nnt1): enables, IEA
- set8 (lysine methyltransferase Set8): enables, IBA; IEA
- set6 (histone lysine methyltransferase Set6): enables, IBA
- SPOM_SPBC16C6.01C (lysine methyltransferase): enables, IBA; IEA

Further genes annotated to more specific terms (4):
- set1 (histone H3-K4 methyltransferase Set1)
- set2 (histone lysine H3-K36 methyltransferase Set2)
- set7 (histone lysine methyltransferase Set7)
- set9 (histone lysine H4-K20 methyltransferase Set9)

Identifier: GO:0016279
Synonyms: protein (lysine) methyltransferase activity; protein lysine methylase activity
Parent terms: is a protein methyltransferase activity; is a lysine N-methyltransferase activity
Child terms with annotated genes: histone H4K20 methyltransferase activity (1); histone H3K4 methyltransferase activity (1); histone H3K9 methyltransferase activity (1); histone H3K36 methyltransferase activity (1); histone H3K37 methyltransferase activity (1)
